Organism: Arabidopsis thaliana
Source: Gene Ontology annotations
Aspect: biological process
Evidence codes: IDA direct assay; IEP expression pattern

Genes annotated directly (7):
- ACD6 (ankyrin repeat family protein): involved in, IDA PMID:24923602
- AP4.3A (protein kinase family protein): involved in, IEP PMID:9742960
- AT5G03350 (Legume lectin family protein): involved in, IEP PMID:17496105
- DOX1 (Peroxidase superfamily protein): involved in, IEP PMID:12060227
- RPP8 (Disease resistance protein (CC-NBS-LRR class) family): involved in, IEP PMID:22072959
- SAG29 (senescence-associated gene 29): involved in, IEP PMID:10412905
- SD1-13 (S-domain-1 13): involved in, IEP PMID:19222996

Further genes annotated to more specific terms (50):
- AGD2
- AHBP-1B (bZIP transcription factor family protein)
- ALD1 (AGD2-like defense response protein 1)
- AT1G44830 (Integrase-type DNA-binding superfamily protein)
- AT2G39260 (regulator of nonsense transcripts UPF2)
- AT3G01327 (ECA1-like gametogenesis related family protein)
- AT3G14395 (uncharacterized protein)
- AT3G48080 (alpha/beta-Hydrolases superfamily protein)
- AT3G52130 (Bifunctional inhibitor/lipid-transfer protein/seed storage 2S albumin superfamily protein)
- AT4G26120 (Ankyrin repeat family protein / BTB/POZ domain-containing protein)
- AT5G05190 (hypothetical protein (DUF3133))
- AT5G48490 (Bifunctional inhibitor/lipid-transfer protein/seed storage 2S albumin superfamily protein)
- AT5G65600 (Concanavalin A-like lectin protein kinase family protein)
- BCS1 (cytochrome BC1 synthesi)
- DIR1 (Bifunctional inhibitor/lipid-transfer protein/seed storage 2S albumin superfamily protein)
- EDS1 (alpha/beta-Hydrolases superfamily protein)
- EMB3142 (nuclear pore complex protein (DUF3414))
- GRI (Stigma-specific Stig1 family protein)
- GRX480 (Thioredoxin superfamily protein)
- GSL05 (glucan synthase-like 5)
- HDS (4-hydroxy-3-methylbut-2-enyl diphosphate synthase)
- LBA1 (RNA helicase)
- LSD1 (LSD1 zinc finger family protein)
- MKK7 (MAP kinase kinase 7)
- MPK4 (MAP kinase 4)
- MUR3 (Exostosin family protein)
- NHL25 (NDR1/HIN1-like 25)
- NPR1 (regulatory protein (NPR1))
- NPR3 (NPR1-like protein 3)
- NPR4 (NPR1-like protein 4)
- OBF5 (OCS-element binding factor 5)
- PAD4 (alpha/beta-Hydrolases superfamily protein)
- PBS3 (Auxin-responsive GH3 family protein)
- PCC1 (pathogen and circadian controlled 1)
- PP2-A5 (phloem protein 2 A5)
- SAG101 (senescence-associated gene 101)
- SNC1 (TIR-NBS-LRR class disease resistance protein)
- SYP41 (syntaxin of plants 41)
- SYP42 (syntaxin of plants 42)
- SYP43 (syntaxin of plants 43)
- TGA3 (transcription factor TGA3)
- TGA6 (TGACG motif-binding factor 6)
- UGT76B1 (UDP-Glycosyltransferase superfamily protein)
- UPF3 (Smg-4/UPF3 family protein)
- WHY1 (ssDNA-binding transcriptional regulator)
- WHY3 (ssDNA-binding transcriptional regulator)
- WRKY38 (WRKY DNA-binding protein 38)
- WRKY62 (WRKY DNA-binding protein 62)
- WRKY70 (WRKY DNA-binding protein 70)
- ZAP1 (zinc-dependent activator protein-1)

GO term: cellular response to salicylic acid stimulus
Any process that results in a change in state or activity of a cell (in terms of movement, secretion, enzyme production, gene expression, etc.) as a result of a salicylic acid stimulus.
Identifier: GO:0071446
Synonyms: cellular response to salicylate stimulus
Parent terms: is a response to salicylic acid; is a cellular response to oxygen-containing compound
Child terms with annotated genes: salicylic acid mediated signaling pathway (50)
